Organism: Drosophila melanogaster
Source: Alliance of Genome Resources curated wild-type expression

Genes expressed here (1):
- CalpA (Calpain-A): (larval stage, RNA in situ) PMID:7823949

Structure: embryonic/larval hemocoel
Hemocoel of the embryo or larva.
Identifier: FBbt:00001682
Synonyms: embryonic/larval haemocoel; larval haemocoel; larval hemocoel
Parent terms: is a hemocoel; part of larval circulatory system
